Organism: Mus musculus
Source: Rat Genome Database disease ontology annotations
Evidence codes: IAGP association of genotype and phenotype; ISO sequence orthology

Genes annotated directly (4):
- Abca12 (ATP-binding cassette, sub-family A member 12): IAGP from MouseDO; ISO from CTD; ISO from OMIM; 1 more
- Cst6 (cystatin E/M): IAGP from MouseDO
- Piga (phosphatidylinositol glycan anchor biosynthesis, class A): IAGP from MouseDO
- Prss8 (serine protease 8 (prostasin)): IAGP from MouseDO

Disease: autosomal recessive congenital ichthyosis 4B
An autosomal recessive congenital ichthyosis characterized by severe neonatal ichthyosis with bilateral ectropion and eclabium, flattened and rudimentary nose and ears, constricting bands around the extremities and frequently lethality during infancy that has material basis in homozygous or compound heterozygous mutation in the ABCA12 gene on chromosome 2q35.
Identifier: DOID:0060713
Synonyms: ARCI4B; congenital ichthyosis, autosomal recessive 4B (harlequin); harlequin baby syndrome; harlequin fetus; harlequin ichthyoses; harlequin ichthyosis
Parent terms: is a autosomal recessive congenital ichthyosis
